# mucolipidosis type III, alpha/beta

Organism: Homo sapiens
Source: GenCC gene-disease validity submissions

Genes (1):
- GNPTAB (N-acetylglucosamine-1-phosphate transferase subunits alpha and beta): definitive (autosomal recessive, Ambry Genetics); strong (autosomal recessive, Genomics England PanelApp); supportive (autosomal recessive, Orphanet) PMID:18425436; definitive (autosomal recessive, G2P) PMID:15633164 PMID:16094673

Identifier: MONDO:0018931
